Organism: Homo sapiens
Source: Harmonizome dataset GeneRIF Biological Term Annotations
Set type: biological term
Association: gene-biological term associations from literature-supported statements describing functions of genes
Measurement: association by literature curation

Genes (1453):
EDA, APOBEC3C, NEDD4L, ALDH7A1, PARL, SPARC, CCL5, SLX4, ADIPOR2, HNF1A, BMP2, MMP2, IFNA2, RIC3, MIR7-3, MMP20, ADCYAP1R1, TLR10, GRIK4, CDKN2B, SCNN1G, SLC6A9, LTC4S, TFPI, BGLAP,
CERS1, NPPB, NEDD9, KALRN, LHX5, SCNN1A, CACNA1C, PPARGC1A, CYP21A2, HLA-DRA, REV3L, WDR76, LPA, TOP2A, TTR, GABRG2, PTGS1, TAGAP, CD320, CYP2D6, OPRM1, CHKB, ANKH, CYP11A1, PTH,
DRD1, STXBP5, BRCA2, RAD50, CCL4L2, BIN1, HADH, NDRG1, CLOCK, CCN4, KCNN4, NR5A1, TLR1, NRAS, MYC, PLAGL1, KLK2, CCL18, LRP8, TF, PPARA, PGAM3P, DAB1, ZIC2, TSC1,
DHCR7, FGFBP1, TNFAIP3, ZNF782, PDGFRA, PROS1, SPANXB1, FAT1, SCT, UGT2B7, DIO3, TMEM106B, IL18, SEZ6L, GFOD2, WWC1, MIR7-1, GP2, IFNG, MTHFD1, AS3MT, HMGCR, IGF2, UQCC1, GALR1,
DRD2, ALOX15, CD1D, CNR2, APOA4, GAD1, TPMT, NCAN, KCNJ2, SLC4A2, BEST1, PCDHA1, ZNF202, EGR3, CD81, HLA-A, ATXN1, STIM1, SELP, ADIPOR1, HLA-F, NPPC, C1QTNF1, RNASE2, KCNMA1,
TRPS1, TOMM40, TUFT1, HMGB1, CAV1, TNFRSF1A, TRHR, TSC2, FRMD7, MMP1, CYP17A1, FOXP3, MT-CO2, TRPV5, FOXO3, ADAM8, NOTCH2, COL1A2, MBOAT4, PRPH2, TLR5, RELN, GBA1, MAPK8, GABRB2,
MECP2, SELENOF, CSF3, SGCE, OXT, IL15, TNFSF13B, HLA-E, POR, BTNL2, HSD3B2, CHRNA3, RP1, GNRH1, APOB, HGF, XRCC5, MFN2, FCN2, KLKB1, CDKN1C, TCN2, QPCT, ICOSLG, SREBF1,
STAT3, MIR491, SIRT1, KCNJ5, HTR3A, COL18A1, BARD1, CARD9, PLAU, KCNQ1, PIP4K2A, F2RL1, PLAT, CIITA, MYLIP, SERPING1, AZF1, ELAC2, ADCY5, IL10, DEFB104B, AURKA, SELE, APCS, HERC2,
CHRNA5, LIPC, MEIS1, BACE1, COL5A1, SKI, BMAL1, PDE8B, IRAK1, GALNT3, IL23R, FNBP1L, ACAD10, EDAR, NTRK2, TNF, CACNA1F, NOCT, PER2, STRN, GLP1R, TPO, CYP4F2, ADORA2A, CRHBP,
PYY, G6PD, HLA-DPB1, IRS2, CYLD, DNMT1, MSN, KLK3, IL17RB, THRB, MSTN, CLINT1, PRL, SLC19A2, FRK, TGM1, KCNH2, IL4, OLR1, OCA2, SCNN1B, ROCK2, OLIG1, TPH1, GABRA2,
SUV39H2, CHRNA6, VCAN, WT1, SYN3, CAT, NAT2, CHAT, TLR6, GSTM1, IL22, DKK3, IFNGR1, ECM1, FFAR1, SMAD3, TCIRG1, GHRH, AGXT, RASSF1, WFS1, RPS6KB2, SERPINA3, NBN, TBX1,
CCND1, NCR1, ALOX5, NR2E1, IL21, GSS, PON3, CD209, FLCN, HAVCR1, NOD1, HSD3B1, MTNR1A, PPIA, RUNX2, DEFB108C, HTR2A, PLA2G2A, PON1, NEGR1, SUMF1, ORAI1, FXN, KMO, FABP4,
G6PC2, DNMT3B, RGS7, PPM1L, HMGA2, ADH1B, FGF23, HIF1A, MIA2, INS, SFTPC, SRD5A1, CD28, CYP2J2, IL3, ADH5, ARHGEF11, CYP1B1, NPC1, PACRG, FOXE1, AVPR1A, HPN, OPRD1, PPIL2,
SLC15A1, FGFR3, F5, H19, TMC8, CHRNA4, IGHMBP2, IGF1R, NOS1AP, OR7D4, IFNGR2, ZNF652, IL12A, DCC, UGT1A1, MT2A, NFATC2, PITRM1, CX3CL1, TIMP2, ICOS, LPIN1, SEC14L2, SOCS3, ATG16L1,
HDLCQ1, HSPD1, GPLD1, PTEN, VEGFA, POLG, CHRM2, DLGAP5, ITM2A, VDR, IRF5, ACSM3, COQ2, CBR3, PTPN22, ATP13A2, TFB1M, SULT4A1, HSD17B1, BRAF, LTBP2, TGFB1, ADRB3, CLCN7, KMT5A,
SLC5A7, SLC29A2, F2R, EPHB2, ABCG8, ATP5PO, SLC4A11, HFE, HLA-B, APOBEC3H, TSLP, CYP19A1, MIR93, FGFR2, TLR4, RHNO1, LPL, GRIN2B, AGRP, RGS17, GGCX, CTSL, PIP, FLNB, COL6A5,
PHOX2A, MTNR1B, IDO1, MMP9, MIR502, CHI3L1, LILRA6, TSPY1, ALOX5AP, C2, OGG1, TMEM18, VHL, MMP12, POT1, SELENOS, C3, PCNA, ANK2, OPTN, KCNJ11, TGFBR1, ATG5, TGFBR2, PTPN1,
FCGR2A, E2F1, MAOA, GALK1, TAS1R1, SPP1, NOS1, GRIK1, GCG, SLC22A16, NOG, SPAG16, UBQLN1, WNT5B, ALDH3A2, CCKAR, FGFR1, MMP10, ST8SIA2, SLC47A1, NPR2, FFAR3, CCN1, CDKAL1, CXCR5,
GPT, NPPA, SUMO1, SLC24A5, HTR1A, SOD3, ERBB2, HOXB1, GJA1, EGF, ADIPOQ, NCF2, RHO, RPS6KB1, NGF, ZFPM2, SLCO1A2, ESR2, UCHL1, ETV6, MMP3, KCNJ10, CRISPLD2, TNFSF4, IL4R,
EN1, CBLB, EPO, AMACR, STEAP4, SFRP4, NOTCH4, SOCS7, WDTC1, NECTIN2, SLC7A8, SH2D1A, SACK1H, HNRNPA1, FOXP2, RAG1, ACVR1B, JAK2, CYP11B2, XRCC4, PTX3, RARRES2, INSIG1, PHOX2B, PRNP,
ADD1, HHEX, APOC3, CFD, HLF, ANGPTL4, CHRNA2, KIT, TRPM6, KIR2DL2, CYP21A1P, IGF2BP2, FUT2, KIF21A, TUBB1, ADM, MOG, S100B, PRX, SLC29A1, ABCB11, PRKN, GRIN3A, SLC5A2, PTGS2,
TRA, SLC28A2, PUM2, ITGB3, PAH, SRPX2, CD83, ERAP2, TRIM5, WNK1, DPYD, SNAP25, CYP1A1, TP53, SOX11, KIF5B, NCOR2, GABRG3, NTSR1, SLC18A2, NKX2-5, CLDN1, CXADR, CYP24A1, CRHR2,
ANG, TPM3, CACNA1I, NCF4, SP1, TH, INSIG2, LMNA, PHF11, MIR196A2, RXRG, CHRNG, UGT2B17, TPSAB1, LRP4, APP, AVP, HHIP, LHCGR, ACTN3, CALHM1, RUNX1, NFKBIA, TIRAP, TRB,
IDE, HBA1, ICAM1, LUM, TP73, TRPM1, TNFSF15, ACADS, IL12RB1, SORCS1, CFH, NOS3, ACTL7A, COMT, AGTR2, MEN1, POSTN, RGS4, MIR7-2, HLA-C, RAD51, ADH1C, TBX21, NF1, IL18BP,
EWSR1, PPARG, BRCA1, NPSR1, UGT2B4, SGIP1, DCK, MPO, NCSTN, MIR146A, FST, CYP27B1, SLC22A11, GHRL, VAPB, ADAD1, DIO2, ABCC9, KCNJ1, DIO1, ZNF510, CTLA4, TGFBI, SCN5A, HOXA7,
MAPKAPK2, MUC19, PRLR, CDKN2A, TNFRSF13B, NPY, DBH, NPC1L1, RDH5, PRG2, HLA-DPA1, OPRK1, SELENBP1, CDH1, LRP5, KIR2DL4, ATF3, B3GAT2, KCNQ1OT1, SCG5, UGT1A9, F13A1, HMOX1, LMO2, ST2,
IGF1, TGM5, CRH, IGFBP1, SETX, ADRB2, CXCR3, SLC22A8, LRRTM1, ABCB1, TTN, SPOCK1, NOS2, ATP10A, GC, CCKBR, FUS, PRSS8, CD4, HLA-DRB4, NTF3, AHR, MYBPC3, PRELP, AMH,
ETV1, CSN3, ALMS1, TFAM, GRID1, GRM3, CTF1, SLCO1C1, MSH2, CHRNB4, FGG, LCK, NR4A3, PLA2G4C, KLK4, FGF1, DDAH2, IL1B, MME, IL19, NEFM, POU5F1, ERCC2, FH, PLG,
IDH1, CCL3L1, NFE2L2, DHFR, NQO1, TGM3, MAF, RBP4, COL2A1, DRD3, IL32, HLA-DQB1, DPP4, APLNR, DEFB1, ABCA1, ADD2, AR, RNASEH1P1, NR1I2, FADS2, MLXIPL, CNTN2, POMC, GSTM2,
PER3, ENPP1, HBB, SFRP1, IL1RN, IL12B, NPAS2, PLTP, KCNK2, CYP2B7P, SLC12A3, AQP1, SMAD6, F12, GSK3B, SOX5, NHERF1, UCP2, CYP2A6, PTBP1, SLC22A5, LMBR1, SLC12A1, PMP22, LIN28B,
DEFB4A, MSMB, ABCB4, PCSK9, NFKB1, XIAP, AHSG, RHD, SLC19A1, ATXN3, CSNK1D, FGF5, FCER2, TLR9, CFHR5, CHGA, WRAP53, MEFV, MT-ND5, HTR1B, MUC5AC, BDNF, NR1H2, PKD1, PINK1,
TXNRD2, TAS1R2, DEFB103A, TET2, PHEX, COL6A4P1, F9, MTHFR, IL18R1, H2AX, RXRA, CLEC16A, CDH13, B2M, IGHA1, KIAA0319, NYX, SLC6A2, AQP4, HBG1, APOC1, ATOX1, EIF2AK3, GNB3, CBY1,
GREM1, OR10G4, RETN, LTB4R, GDF9, AIRE, RNASE3, CLCN1, PCSK7, MIR10B, ABCB6, SNCA, SPAST, SLC1A3, RPS6KA1, NR1I3, WNT16, BMPR1A, GJA4, AP2S1, CREB1, PLCL1, HOMER1, BLTP1, ATP2B1,
NLRP3, PCLO, HTRA1, MYH9, SGCD, MTCH2, SLC23A2, ENTPD1, CYP1A2, CPB2, EMSY, ABCA13, AMBN, CLC, EPX, PPP1R1B, HYLS1, CDT1, GLS, MGMT, ADRB1, TP53BP1, MBL2, FTO, RPGRIP1L,
MYO16, SBF2, CTTN, SST, OXTR, CHRNB2, ZNF804A, EREG, IL15RA, GIGYF2, RAB3GAP1, MIR25, PSCA, PDE7B, HOXA4, EYS, CES1, NRG1, FCGR2C, BRS3, HLA-G, NFATC1, SERPINI1, PAPPA, NEUROD1,
SHMT2, PRDM2, COL10A1, ATXN8OS, BANK1, FBN1, DISC1, IL33, DNAAF4, SCARB1, ALPL, ATP6V0D1, APOE, UGT2B10, SMPX, PRKDC, IRF6, TMCO1, A2M, CDA, CD36, CARD10, CASP8, CHGB, HDC,
GHRHR, CMKLR1, FBLN5, RHOA, MGAT4A, FLG, LRP1, CCL2, AGTR1, AXIN1, PTGDS, CFL1, PNPLA3, SLC7A5, GDF5, UGT2B15, AQP9, CXCL10, ATN1, APLN, OLIG2, THBS1, PAX2, MDM2, NR3C1P1,
TTPA, FOS, SLC2A9, PITX2, CBL, POLB, MAGI2, IGFBP3, CEBPA, ALPP, C4B, GABRE, AXIN2, ATP1B2, LIPE, MIF, AVPR1B, LZTS1, STMN1, NCAM1, CDKN2B-AS1, SRD5A2, PDCD1, IL17RA, HOXB13,
NTNG1, PRF1, TNFSF11, TCF4, TCF7L2, XRCC2, KLK15, APOBEC3G, CBS, DGCR6, RTN4, FGF20, YY1, SLC11A1, IFNA8, SIM1, MNDA, BHMT2, MYH2, NLRP1, AMY1A, CRABP2, ABCC2, ADD3, NPHS2,
TPH2, ITPR3, ATM, STAT5A, BDKRB2, SFTPA1, ACKR1, SCD, NR3C1, ORMDL3, FCAR, IL1A, MC2R, DSP, HNF4A, UBE2I, COL11A2, GSTP1, PDYN, IKBKE, ERCC5, PTH1R, GP6, SLCO1B1, ATP1A3,
PAX9, NTNG2, CASR, DEPDC5, CRY2, MICA, SLC30A8, TET1, ADH4, CYP2R1, NECTIN1, PON2, AUTS2, SLC4A5, LAMA5, SCN1B, KCNIP3, ESR1, KIR2DS5, MT1X, PRDM9, IGHE, ROBO1, MPZ, IL13,
FGF2, NR1H3, SLC14A1, ENG, LARP6, LTB4R2, TRPM7, DUSP2, RAG2, AVPR2, KL, SFTPD, CPT1B, ACVR2B, SLAMF1, CYP7A1, GSTT1, KIR3DL1, CLCA1, APOC2, SMAD4, EMILIN1, ABCC8, CACNB2, ERCC1,
XRCC1, SERPINB11, CCN2, IFNB1, ITPR2, FGGY, HSPA1B, TXNIP, FGF21, LNPEP, MIR29A, NT5C3A, INHA, SYNJ2, CCL3, SREBF2, LRRK2, ARHGEF3, DAO, DMP1, LEPR, EPHX2, PIK3CA, BCL11B, PSEN2,
HTR2C, KIFAP3, SLC22A1, CGB3, ALAS2, TYMS, HACD3, MMP8, HTR4, CCR5, DPP6, POU3F4, NGFR, ITGA2, NOD2, TGFB2, KDM4C, PPP2R2C, CNTNAP2, GRN, DCN, TOLLIP, TGOLN2, GCK, XRCC3,
BLK, IPO13, DCDC2, GABRA3, PAX8, THBD, LAPTM4B, ACP1, BMP4, NRGN, GGT1, MC4R, C4A, CD1E, CD38, USF1, CASP1, SLC17A3, PITX3, KDR, FMO1, TSHR, ABCE1, PDX1, VLDLR,
SV2A, CRHR1, NBEA, UCP3, CYP2E1, REN, IL2, LIPG, SLC2A2, MUC6, CETP, P2RX7, LHX6, COX7B2, GPX1, FMO3, COL15A1, TCP1, EDNRA, HK1, AKAP10, DMD, APOA5, MYOCD, DCLRE1C,
ADH1A, KITLG, SAA1, GHSR, ABCG2, HP, DLG1, CYP2C9, ADRA2A, CFB, SOST, COL8A2, BCL2, AGT, HSPA1A, LMX1B, DLG2, NEU2, EDN1, TLR3, HLA-DRB1, PLA2G7, CHIT1, PTGDR2, CFTR,
SLC2A10, SOX6, NOTCH3, SELENOP, CLEC2D, FCGR3A, PLIN1, FEV, IL2RA, SOX2, DAPK1, INHBB, FOCAD, ABCC6, SOCS1, NAT1, ANGPT2, DAOA, GRIN3B, CYP2C8, SLC18A1, SERPINA12, XDH, UGT1A, VKORC1,
GRIN2A, FMR1, GATA4, GABRA6, CYP2C19, ALOX12, CLU, TNFRSF11A, CXCL12, ACE2, LCAT, ABO, NR0B2, FCGR3B, CXCL8, TRPV6, IGFALS, NFKB2, SLC6A4, ADAMTS5, MLH1, PPARD, ADAM17, SMAD7, CCNL1,
CAPN10, GNRHR, IL7R, PAX6, PGRMC1, ERG, DEFB107A, LEP, IL10RA, CCL4, SRY, TAS2R38, FKBP5, EXT2, HOXA1, CR2, COL17A1, AIMP1, USP26, MKKS, PSIP1, NPR3, KLRD1, FGF10, ENPEP,
ADAM10, CLRN1, TFB2M, SULT1A1, APC, GSTT2, EGFR, CST3, IL33R, SHBG, F2, CDKL5, MC1R, FANCG, ALDH1A2, ADH7, LGALS3, DTNBP1, VWF, ADAMTS13, TMPRSS6, ERAP1, SLC22A3, DRD4, TP63,
BCHE, MPDZ, GCH1, IL17A, GPX4, COL1A1, AGER, B3GAT1, SERPINE1, DEFB104A, GABBR2, TUB, EPHX1, SULF2, CCR2, SLC22A2, CASP3, GATA3, LMX1A, TNNT2, GRK4, CCK, C1QA, KEAP1, ITLN1,
CNDP1, PARP1, GFPT1, RPS6KA2, DLG5, SHANK3, GJC2, PLAUR, IGF2R, IRGM, SHMT1, ATP7B, NDUFV2, SART1, TERT, PPARGC1B, SLC19A3, DGAT2, CYP2C18, ALK, TNFRSF1B, PTGIS, CACNA1E, CLEC4M, FPR1,
CR1, WNT10B, CYP2A7, CAV2, SOD1, KCNJ8, GDF15, FOXD3, CYP2B6, SSTR5, LTA, RTN3, FGA, ARG2, MIR148A, MKI67, FADS1, FCGR2B, FLI1, CLEC7A, CARD8, APOH, GH1, CD40, RHCE,
ANK3, HNF1B, IL6, PRRT2, FRZB, NCOA3, FURIN, NR4A2, RET, SIGLEC14, GPBAR1, OPA1, MIR522, CNR1, TLR2, CALCRL, TBXAS1, ZEB1, BMPR2, SLC6A3, ITGA2B, AKT1, SLC45A2, PLIN4, ABCF1,
SPATA4, SFTPB, CYP3A4, CX3CR1, BHMT, LOXL1, ASCL1, UGT1A3, SOD2, ZEB2, LHB, TAP2, AQP2, SKP1, TNMD, GNAS, FHL1, FFAR2, IQCB1, AKR1C3, APOD, FGB, OPN5, APOC4, MTR,
CD1A, CYP3A5, ALDH2, P2RY12, IRS1, MYO9B, AFF2, PCDH11X, SLC22A9, ALAD, ARG1, ASIP, APOA1, RPGR, PGR, NAMPT, KIR3DS1, NEUROG3, F7, ITIH4, ARMS2, GFAP, CRP, NPY2R, CYBA,
CD14, COMMD1, CXCR4, MAPT, GCLM, TIMP3, STS, TARDBP, PRKCB, IFNL3, TG, TNFSF8, CSNK1E, SLC22A25, ERBB4, GLCCI1, IL31, STAT1, FOLH1, FOXO1, TSPO, HSD11B2, STX2, ACE, LCT,
RNASEL, SLITRK1, TNFRSF11B

Gene list: variation
